Gene list: hsa-miR-1277
Species: Homo sapiens
Database: Enrichr library TargetScan microRNA 2017
Set type: predicted targets of a microRNA
Resource: http://www.targetscan.org/

Genes (396):
NAPEPLD, SRSF8, DMBX1, PTPN5, ALDH7A1, TSKU, IRX2-DT, C3orf70, ATP2B4, CRX, TRUB2, GLUD1, BTNL9, ATXN1, PRDM16, CASTOR3P, EREG, RNF207, MED22, SERF1B, ALOXE3, NLGN4Y, SETD9, NANOS1, KCNQ3,
PRELID1, CUX1, RGMB, TBC1D16, STX17, BTN2A2, EHD2, COX15, HEPH, GNA13, SLC25A32, TNKS2, AMACR, PHOX2B, RTN3, SESTD1, GINS4, LILRB5, SLC26A2, SFT2D3, NKAIN2, ST6GALNAC1, GHR, GPR26, MSH3,
MRTFB, BBS5, IL12RB1, CAMKK1, TSPYL5, ISL2, LRRC8B, CD93, PATE2, NDUFV2, FGF5, QTRT2, SFPQ, ANLN, VPS13A, GSTO2, PTP4A1, NPRL3, SERTAD2, ZKSCAN7, TSPYL4, NCOA3, PHKG2, METAP1, ARMC10,
RAB40B, C8orf34, SLC35E2A, MKI67, OSBPL6, SLAIN2, RHBDD1, THSD7A, SUV39H1, VANGL1, ANAPC5, CNKSR3, WWTR1, ZBTB42, ZFP64, ICA1L, ANKFY1, COL11A1, DERA, DIRAS2, GYPA, HLA-DOB, PIBF1, ZMAT3, ZFC3H1,
RIC8B, PTPRN2, ZNF831, ZNF805, SYNGR1, AKT3, FZD8, PKLR, PPP1R16B, FBXO47, ZBTB4, NIPA2, FAM47E, DFFB, EDIL3, ZNF275, NDFIP1, ZSWIM5, CNTNAP2, CEP41, KIAA1671, CRTAP, DDHD1, ETAA1, IRF6,
RAB3B, SPECC1L, CLIP3, CYLD, TRIP11, DNAAF9, STS, VAPB, ANKHD1, RBMS2, LPP, PLEKHA5, GLG1, ARHGAP5, PARP8, SPTLC2, ZNF519, TERT, BRWD1, PTPRK, FAM3A, BMP8A, WBP2NL, IFNLR1, SORT1,
UBN2, CAPZA1, CHRNB2, FRS2, ZKSCAN1, VAX1, RNF222, NIN, TFCP2L1, UBALD1, FAM174B, CLEC16A, RBM47, RXRA, GRM5, ATP2C2, DGAT2L6, KRTAP13-2, IPO8, OPTN, SFTA3, ACSL6, DGCR2, JMY, SRGAP1,
BLOC1S6, ZNF267, ST6GALNAC3, DIO2, SMC2, ZBTB5, ABCB5, GTPBP10, ELL, ZBTB46, SLC19A4P, OGN, PFKFB2, BAZ2B, WHR1, NAA40, DRP2, ZBTB24, ADIPOR2, ARL3, OVOL2, PPP1R3C, SLC35E2B, SNAP29, NABP1,
FBXO27, ZNF623, CRISPLD1, SLC5A3, IER5, FBXO28, CHRDL1, SEC61A1, CIMAP3, CLEC4E, PHF20L1, FBXL14, IMPG2, BEND4, ATP11C, SLC31A2, IFIT5, ATP11B, ADAMTSL2, LRIT2, ENPP1, EXPH5, ARHGAP44, LRRC27, DUSP7,
SCRN3, DNAJC1, ARHGAP29, MYRIP, ADAM22, SLC41A2, MS4A1, GCNT2, RALGPS2, TMEM120B, LPL, ENAH, ATG16L1, MYO6, ALX4, IKZF2, CLCN5, FMN1, PIK3R2, ZCCHC3, SETD7, NMUR2, ZNF185, ELMOD2, ARHGEF9,
PALS1, SNX29, STMN1, LSR, AGO4, PCNP, DCAF4L2, TARS3, TCAIM, ZFP82, ZFAND5, STAT6, FGF2, DHX40, ARGFX, RCOR3, ADAMTS16, EMILIN1, PTPRT, TMPRSS11BNL, GATC, GALNT15, HMG20A, NRCAM, NLRP5,
DCPH1, SCN9A, ZNF793, CTNND1, GRM1, UBE2J1, NMNAT3, CRH, ZNF347, ITGB8, MARCHF10, FYRD1, HIBADH, RAPGEF3, PHKA1, RREB1, IDH3A, STEAP2, RILP, POLDIP3, UTRN, MNX1, SYT14, BRWD3, ATP6V1C1,
RAB14, MYO5C, CBR1, SYNJ2BP, SS18L1, STAM2, TMBIM1, TBPL2, PRND, RHOQ, SUN1, CLIC4, CPNE3, KDM7A, DDHD2, ATP8A1, NDRG1, ASB1, CD2AP, MLX, BAG5, DZIP1, NPTX1, ZDHHC3, KCTD16,
EXOG, IL6R, NEK6, SEC24A, PDXDC1, TMEM135, MYH14, ZBED1, SERF1A, PCDH9, TOX4, COLEC10, SOX4, EIF5AL1, PRR34, NOTCH1, NSD3, SLC2A3, ERG28, BDKRB2, PTOV1, SLC25A23, PTPN2, G3BP1, TMEM217,
EPG5, LEAP2, LENG8, EIF3J, ZNF518B, CLC, ZNF814, KLHL2, MAGEC1, JAG2, BZW1, ZDHHC22, CCDC141, HEXIM1, CRAMP1, SAMD8, GABRA1, SRD5A2, CCR2, H2BC21, ARHGAP26, PHACTR2, SMARCC2, NPLOC4, SYNC,
GARIN2, RPP30, PABPC5, TUBGCP4, SIDT2, KDELR3, FOXO1, MCL1, ATP1A2, LRP6, STOM, KL, EEF2KMT, ZFYVE21, TP53BP2, OR2H1, HNRNPA0, BMP4, GNPAT, ENOSF1, TNNI1
